# Oligoarticular Arthritis

Organism: Homo sapiens
Source: DisGeNET, all sources
Class: Disease or Syndrome

Score below 0.1, mostly text-mined (13):
- HLA-DRB1 (major histocompatibility complex, class II, DR beta 1)
- TNF (tumor necrosis factor)
- RBM45 (RNA binding motif protein 45)
- ACR (acrosin)
- CRYGD (crystallin gamma D)
- HLA-A (major histocompatibility complex, class I, A)
- IL1RN (interleukin 1 receptor antagonist)
- IL10 (interleukin 10)
- LTA (lymphotoxin alpha)
- MBL2 (mannose binding lectin 2)
- PSMA6 (proteasome 20S subunit alpha 6)
- TRBV20OR9-2 (T cell receptor beta variable 20/OR9-2 (non-functional))
- VTCN1 (V-set domain containing T cell activation inhibitor 1)

UMLS: C3892044
